# ZFP62 (ZFP62 zinc finger protein)

Organism: Homo sapiens
Source: ChEA3 tissue library, adipose
Content: genes co-expressed with the factor in samples of this tissue

Co-expressed genes (300):
ESCO1, PON3, KCNMB3, ZNF257, ERI2, LRRTM2, ATG12, BCLAF3, XXBAC-B562F10.11, AHSP, POC5, TEKT3, ZNF559, CCP110, MYO3A, ACTBP8, MAFA, ZNF80, RP11-420K14.9, OR4K8P, PRPF38AP2, IFITM5, EIF1P3, HNRNPA1P4, PIGFP2,
FRG1EP, RP11-87C12.2, TAF5, CTD-3105H18.18, RP4-791C19.1, ANXA2P2, VWA5B2, RP11-20I23.1, BRD7P2, ANKUB1, CTD-3006G17.2, ZNF99, MMAA, RP11-480I12.9, DNAJC2, CH17-184J24.1, SLC18A2, SNORC, RP11-603J24.9, PLPPR3, OR5BK1P, KRT8P12, EPHA10, GMCL1, MYCL,
VPS26C, FTH1P10, PCDHB5, ASPHD2, RP11-561B11.2, FXR1, SAMD5, LILRA5, TPD52, TPRXL, SEPTIN1, RBM27, OLR1, RSBN1L, TOR1B, CYB5R2, KLHL2, UBE2Q2P2, RPS6KA3, RBM14-RBM4, BLOC1S3, H4C9, RHEX, RNF121, ARMH3,
ZNF248, AMT, HRNR, RCOR2, TRPV3, ZNF329, STIL, MTX3, OSBPL7, BSDC1, CDC42P6, SBK1, SCNN1A, GNPDA2, BBS2, ZBTB48, RIOK2, ZNF101, LBX2, SOX6, RP11-47I22.4, MAP3K12, TMCC2, VPS4B, RUBCNL,
DTYMK, ITPRID2, SLC37A3, WDR89, MARF1, IFT172, TYW3, PEX39, CDH12, MXD3, FLT3LG, RFFL, EIF3FP3, NCK1, SLC18B1, PHACTR1, STAP2, PRP4K, PKD1L1, BBS9, LATS1, MAN1A2, ZSWIM9, PPP4R3A, AGGF1,
TTC21A, NAIP, CPQ, TTC14, SMC6, TICAM2, PLAA, RSRC2, LEPROTL1, STON2, FGFR1OP2, TBC1D15, VPS8, ZMYM2, ARHGAP25, SPTBN4, RPP14, FPR2, ZNF148, PKN2, SLC10A5, BIRC2, TAOK3, SIRT1, SRSF10,
CREBZF, CDYL, PTRH2, GPBP1L1, ICE2, TLK1, PHF8, EIF1B, NADK2, RSAD1, JAK2, PYCARD, AFF2, FCMR, TANK, CENPC, ETNK1, ARIH2, SMIM15, CREBRF, TMEM209, TP53INP1, PHF14, CNST, PPM1A,
TOP2B, PLD1, GTF3C3, BRD9, DNAJC9, H2BC9, MOSPD1, ZNF430, COL4A6, PDE3A, DPM1, SLC25A36, SLC16A10, PGS1, MBNL3, ZFC3H1, PCGF5, ANKZF1, DNAJC19, KDM6A, PITX2, AGPS, MYO6, DYRK2, FHIP1B,
NBPF11, RORA, CASP3, DNM1L, PAFAH1B1, ARNT, VCPIP1, KIAA1614, MARCHF8, PSMD9, SIRAL1, NR1D2, NCAPG2, PDZRN3, TRAF3IP3, PHKB, SF3B1, IL17RA, NHLRC3, PPIP5K2, DISP2, WDR11, SPOP, CCNT2, RNF6,
PTPN21, TMEM181, UFD1, UBN2, IL16, SAV1, FTH1P5, NOVA2, HNRNPD, TMEM87B, NUP58, NBPF26, ZNF84, MBNL1, RP11-307A17.2, AOC4P, CADM1, SUFU, NCOA2, QSOX2, SPAG9, ZNF687, GTF2E2, TRIB2, RBM17,
SRSF5, DDHD2, CRKL, FAM120C, KRI1, RNF25, MORC2, AHCTF1, POPDC1, ZCCHC2, ORMDL2, PDXP, CEP57, MBNL2, AC004386.4, ASXL2, MAP3K5, LANCL1, SMCHD1, ACBD6, TLK2, PITHD1, BMP2K, TTPAL, MATR3,
SRSF7, GPBP1, TAF15, DIP2A, USP14, SLC12A6, FAF1, METTL14, ECPAS, NCKAP1, YTHDC1, LARP7, MRPL32, SLC71A1, RAB11FIP1, ZMYND11, RITA1, ZBTB33, EZH1, ZNF532, ZMAT1, PKP4, DDX17, OGT, STK38L
